# Abnormal respiratory system morphology

Organism: Homo sapiens
Source: Human Phenotype Ontology gene annotations
Further genes annotated only to more specific terms: 1531

A structural anomaly of the respiratory system.

Genes with this phenotype in their diseases (7):
- COL17A1 (collagen type XVII alpha 1 chain): Late-onset junctional epidermolysis bullosa (ORPHA:79406)
- COL4A5 (collagen type IV alpha 5 chain): X-linked Alport syndrome-diffuse leiomyomatosis (ORPHA:1018, occasional)
- COL4A6 (collagen type IV alpha 6 chain): X-linked Alport syndrome-diffuse leiomyomatosis (ORPHA:1018, occasional)
- COL7A1 (collagen type VII alpha 1 chain): Autosomal recessive generalized dystrophic epidermolysis bullosa, severe form (ORPHA:79408); Recessive dystrophic epidermolysis bullosa inversa (ORPHA:79409); Localized dystrophic epidermolysis bullosa, pretibial form (ORPHA:79410); 1 more
- FREM1 (FRAS1 related extracellular matrix 1): BNAR syndrome (ORPHA:217266, occasional)
- MMP1 (matrix metallopeptidase 1): Autosomal recessive generalized dystrophic epidermolysis bullosa, severe form (ORPHA:79408)
- SERPING1 (serpin family G member 1): Hereditary angioedema type 1 (ORPHA:100050, very frequent)

Identifier: HP:0012252
Parent terms: is a Abnormality of the respiratory system
Child terms with annotated genes: Abnormality of the upper respiratory tract (538); Abnormal lung morphology (1328); Abnormal tracheobronchial morphology (401); Abnormal respiratory epithelium morphology (27); Abnormal pulmonary thoracic imaging finding (171); Abnormal sputum (142)
